GO term: transcription by RNA polymerase III
Species: Candida albicans SC5314
Database: Gene Ontology annotations
Description: The synthesis of RNA from a DNA template by RNA polymerase III, originating at an RNAP III promoter.
Identifier: GO:0006383
Synonyms: transcription from Pol III promoter; transcription from RNA polymerase III promoter
Parent terms: is a DNA-templated transcription
Child terms with annotated genes: transcription initiation at RNA polymerase III promoter (9); termination of RNA polymerase III transcription (2); 5S class rRNA transcription by RNA polymerase III (3); snRNA transcription by RNA polymerase III (1); tRNA transcription by RNA polymerase III (5)
Aspect: biological process
Evidence codes: IBA biological aspect of ancestor; IEA electronic annotation

Genes annotated directly (3):
- BRF1 (transcription factor TFIIIB subunit): involved in, IBA
- RPC19 (DNA-directed RNA polymerase core subunit): acts upstream of or within, IEA | involved in, IBA
- TFC4 (transcription factor TFIIIC subunit): involved in, IBA

Genes annotated directly: acts upstream of or within, IEA (6):
- CAALFM_C403040WA (DNA-directed RNA polymerase core subunit)
- CAALFM_C603210CA (DNA-directed RNA polymerase III subunit)
- CAALFM_CR01420WA (transcription factor TFIIIB subunit)
- RPC31 (DNA-directed RNA polymerase III subunit)
- RPC40 (DNA-directed RNA polymerase core subunit)
- RPC53 (DNA-directed RNA polymerase III subunit)

Further genes annotated to more specific terms (11):
CAALFM_C112820CA, RPO26, CAALFM_C404510WA, RPC11, CAALFM_C110920WA, CAALFM_C105230WA, CAALFM_C504990WA, CAALFM_C407060WA, PZF1, CAALFM_CR05550CA, CAALFM_C401910WA
